GO term: positive regulation of cell-substrate adhesion
Species: Bos taurus
Database: Gene Ontology annotations
Description: Any process that increases the frequency, rate or extent of cell-substrate adhesion. Cell-substrate adhesion is the attachment of a cell to the underlying substrate via adhesion molecules.
Identifier: GO:0010811
Parent terms: is a regulation of cell-substrate adhesion; is a positive regulation of cell adhesion
Regulates: positively regulates cell-substrate adhesion
Child terms with annotated genes: positive regulation of cell-matrix adhesion (30); positive regulation of substrate adhesion-dependent cell spreading (19); positive regulation of substrate-dependent cell migration, cell attachment to substrate (1)
Aspect: biological process
Evidence codes: IBA biological aspect of ancestor; IDA direct assay; IEA electronic annotation; ISS sequence or structural similarity

Genes annotated directly (5):
- AGR2 (anterior gradient 2, protein disulphide isomerase family member): involved in, IEA
- ARL2 (ADP ribosylation factor like GTPase 2): involved in, IDA PMID:17704193
- JAK2 (Janus kinase 2): involved in, IEA
- PPM1F (protein phosphatase, Mg2+/Mn2+ dependent 1F): involved in, ISS; IEA
- ALOX15 (arachidonate 15-lipoxygenase): involved in, ISS

Genes annotated directly: involved in, IBA (5):
- COL26A1 (collagen type XXVI alpha 1 chain)
- VIT (vitrin)
- EMILIN1 (elastin microfibril interfacer 1)
- ECM2 (extracellular matrix protein 2)
- RELL2 (RELT like 2)

Further genes annotated to more specific terms (42):
ABL1, ANKRD28, APOA1, C1QBP, CDC42, CIB1, COL16A1, CRKL, DOCK5, EFEMP2, FERMT1, FN1, FUT1, GSK3B, HRG, ILK, ITGB1BP1, JUP, KDR, MYOC, NEDD9, NRP1, OLFM4, P4HB, PLEKHA2,
PLPP3, PTK2B, PTPRJ, RAC1, RIN2, ROCK1, RREB1, S100A10, SFRP1, SKAP1, TEK, TESK1, THY1, UNC13D, UTRN, VEGFA, WNT4
